# SCL 21571218 ChIP-Seq MEGAKARYOCYTES Human

Organism: Homo sapiens
Source: Enrichr library ChEA 2022
Set type: target genes near binding peaks of a transcription factor in ChIP experiments
Resource: https://maayanlab.cloud/chea3/

Genes (1478):
RAB11FIP4, DYNC1H1, USP42, MMD, TECR, SH3BP5, FCER1A, LNPEP, CHID1, MYO1D, MRPS26, CMIP, MRPS31, DNAJC9, SNX3, CALD1, RUMY1, EXOC6B, LEP, MCF2L2, TBXAS1, TTC7A, NMNAT1, SGMS1, MAP3K5,
SPINT1, RGS10, TM4SF18, PITX1, SUCNR1, RHOXF2, TKT, RYR3, WSB1, BMPER, PDE4D, GPR19, LCA5, ATRN, PTTG1IP, PSG9, IGFBP5, GPKOW, HBE1, DOCK10, ATP6V1C1, PRDM6, IMPA2, NME7, TMEM132B,
ZBTB9, PTK2, ADCY2, SAMD4B, SLC35A4, DDX5, CERK, KIT, SLC26A9, SPINK4, TRPM7, EEPD1, CSMD1, RAMP2, ZMAT3, PRF1, TSC22D1, PACSIN2, SLC14A1, HS1BP3, EZH2, CHST8, GPX1, NUDT5, DYRK3,
ANKRD33B, DAGLB, EZH1, KRI1, NRGN, SMOX, CNTNAP2, AKAP13, IQSEC3, ATG10, ST7L, LRRC32, TNFSF12, HHATL, GRIP1, ALDH1A1, MMEL1, PCDH18, TMEM123, CORO2A, EPHA3, SIGLEC1, PER1, MYH9, NAT1,
ASF1B, HSPB8, MCTP2, GALNT10, ST6GALNAC3, KSR1, KDM4A, GRID1, ECE1, MMP28, FTH1, TERT, IL6ST, TSNARE1, AREG, BCAS1, DUSP7, SLC5A8, CLPB, PRDX6, LAPTM5, WWC2, FMNL2, PRR5, ASH2L,
HPSE2, NTSR2, RNASE6, SPI1, SCAMP1, MINPP1, SLCO3A1, FNDC3B, DNAJC5B, ARL15, MTCH1, NEIL1, BEND7, RAB8A, PRKCQ, TNS1, CLN8, SPN, GNA13, RASA3, KCNQ1, RCHY1, MAGEA10, TMCC2, ABRA,
RPS9, NFAT5, CPOX, YWHAG, ZMIZ1, DIP2C, RAPGEF1, COL6A2, ATP1B3, MAN2A2, ADAMTS8, SAG, RAB10, SIRT2, LOX, WASF3, REG3G, EPHB3, MAP2K3, ANKDD1A, CCNB1, PEBP1, BARX2, LEFTY1, PRKCB,
PGA3, FANCM, KLF15, LGALS12, PPEF1, DAPP1, ACVR1, RERE, TUBA4A, HPSE, TCEANC, RNASE4, ITPR2, ITPKB, PSAPL1, NRF1, UACA, ZNF787, PRM1, TEX264, TMEM72, TMEM132C, PIK3CB, COQ10B, SLFN14,
KCNAB1, ERGIC3, CYP4F22, GATAD2A, GRAMD1B, MTA1, TNK2, ZP4, C1S, VWA5B2, F11R, LAMA2, SLC28A1, PDE1A, ACTR3, TGFBR2, ZNF692, TET3, BCL2L13, CCL24, STK11, PRPF6, TRPM5, CCNY, RAB11B,
RIN3, PTPRJ, CD1D, ANO6, AK3, TPST2, WIPF2, IGSF3, METTL9, IMMT, MYLK, UTRN, INSC, TMEM98, ASB1, TNS3, COL4A2, PLEKHM2, MGAT5B, DOK7, SPOCD1, TRIP4, MKNK2, CYP3A43, MESP1,
TSPAN8, NGEF, BRAF, RP1L1, FOXJ2, CEBPB, KLF13, HECTD1, SAV1, GPC1, FZD7, IL1R2, ME2, LAMC3, VEGFA, SCAP, GLYATL1, GAK, PROM1, PITPNC1, KDM3A, SPAG16, KLHL3, FES, MPP4,
ICAM5, CHD9, GTSF1L, ANP32A, CD34, EPB41, LPAR5, OR7C1, ZFAT, CD109, UBE2V1, GRIN3A, FAM187B, OLFM1, CTNND2, DNAH1, PTGS2, PSD2, RAB19, FBXO48, STK4, PDGFB, VPS37C, KIAA0232, ASPNAT,
PLA2G15, CACNG5, ST7, FGD4, IQCH, RASSF2, GFI1B, EGLN3, NPTX2, ZNF33B, RAB27B, DNAJB6, ELFN1, IGF2R, ZNF267, CPN1, NSMCE2, SLC16A5, ZP3, GRB2, PPFIBP2, RAPGEF6, ATG4C, MAP7D2, PRDM5,
GPBP1, ARHGAP22, CFLAR, PRDM16, SH2D6, LPIN1, LTBP1, SIGLEC15, ITIH1, ATP6V0A1, DHRS7, HR, TULP2, MAX, KCNMA1, EIF1, TOP1, DHRSX, CD33, ZNF546, STXBP5, KLF16, DPP6, CCL25, TGM4,
PKIG, GRM4, WNT4, OR1J1, TSPAN14, CSMD2, UBQLN3, GAD1, LAT2, SCRT2, SIPA1, SMAD3, NBEAL2, OR4N5, CARD10, CD276, DLGAP1, LMO2, LYZL2, USP14, LRRC37A3, TPM4, HNMT, ZCCHC24, PRSS2,
FMNL3, DNAH17, UGT2B28, VRK2, TEX101, SSPN, SMARCAD1, TTLL2, KLHL22, TBC1D22B, ITGB5, SPA17, LPIN2, SH2B3, CYP4F8, ZNF213, MLXIP, ALS2CL, ARHGEF12, RHBDD1, RPN2, ZSCAN16, ZNF32, C5AR1, EGR3,
ZC3H10, ALOX12, GJA4, CD47, SLC9A1, CTDP1, CDRT4, OBSCN, RPS6KA2, STX7, RASSF1, QTMAN, ZNF609, CLDN12, PRCD, XKR4, ELL2, PLXNA4, ABCB6, RPP25, RAB33A, CSF1, LDLR, TIAM2, RADIL,
PPP1R15A, KIAA0513, ABCB9, FLI1, IL1RAP, ZFYVE21, UNC5B, MAPK8IP3, LIPC, EPB41L1, MED12, GANC, DNAJC6, PDCD10, HBQ1, FSTL4, PEAR1, THRB, CCL5, MED15, INHBC, GNG11, TMEM176A, MAN1A1, DSTYK,
MCTP1, TIPE1, CYTH3, TRPM3, GATA4, MAPKAPK2, TRPV2, PEX5, CXCL6, OTOS, LRIG2, ZNF786, PGBD2, CHRNB4, GNA12, DAB2, TTPA, SEPHS1, CMPK2, ALG10, RNF216, WNT7B, NEURL1B, CLCN5, PDE12,
SDC4, GDPD1, VNN1, TRIM55, ABCC3, POLR1A, IFT57, WDR44, PKP4, ADAMTS2, ARMCX5, RUNX3, WDR93, PRTFDC1, KCNG2, ERLIN1, DEPDC1B, PRKACG, UMODL1, ZNF335, TBCD, GNAI2, USP15, PPOX, PRDX5,
ELMO1, MSRA, ANXA3, CNGB3, EXOSC7, LPCAT1, CXXC5, GMPPA, ASRGL1, TAF15, ASAH1, SLC2A9, SYT6, RHPN1, FOXK1, IQGAP2, ZNF474, MYL10, NKAIN2, SLC12A7, OR51B4, EED, MYBL2, ACTB, NR4A3,
LYPLAL1, GMFG, TPCN1, COL18A1, INSIG1, INCENP, CABP5, MTHFD1L, SMOC2, SRXN1, GYPE, SIM1, BSG, DOCK2, PRIMA1, NEUROG2, L3MBTL2, MAPKBP1, CSPG4, GADD45G, PTPRM, KIAA1210, ST6GALNAC6, ALG1L2, GRK7,
EBF4, OXTR, SMARCA5, SYNM, SLC6A12, STK38L, ODC1, PARD3, SORL1, EP400, RBM38, EFHD1, BEND6, PIK3R5, NFIX, TUBB1, BCR, RGS6, TANC1, VWF, SIGLEC6, RWDD3, KLF9, KCNB2, PIK3R1,
DYNC1I2, BHLHE40, ZBTB16, GSK3B, SLC24A3, ITPR1, TSC22D3, AKAP10, VAV2, GABRG3, CDH23, SYNE2, RARRES1, GABRP, CD40LG, MTSS1, TRPM2, TAF8, SIAH2, PECAM1, ZNF780B, KCNJ12, TBX10, MAGIX, PAGE2,
SSX2IP, ZNF365, RUNX1T1, ZMAT4, RAD52, POLL, CDH19, DDIT4, ASCL2, PCCB, TMEM68, DOCK1, WDR70, RNF24, PROS1, DCAF5, UIMC1, LRCH1, AVEN, MMP9, ZNF555, USP4, UBE3B, OR11L1, RAB33B,
PSME4, ODF1, NGFR, ARSA, TRIOBP, ZNRF1, TMEM40, GRK1, GPR150, RGS9, RELA, CHAF1B, SDHB, CSF2, RRP15, SF3B1, ZNF556, CLDN14, MKLN1, TTLL11, RELL1, EHBP1L1, FGFR3, GNAQ, NCOR2,
CXCR4, ZNF429, QKI, BCOR, PACSIN3, LAMA1, VPS53, PAPSS1, SLC6A9, POTEC, DOCK3, RCL1, KCNE4, ATP2C1, CHRM2, SYN3, CPNE5, NFATC1, RTTN, MFGE8, PXK, DDX3X, EXT1, RASSF10, ALOX5AP,
ADAM30, TNFRSF1B, RASGEF1C, HSPB3, SHANK3, SHROOM3, NBPF3, ADCY1, ATPAF1, CRYGD, LHFPL3, DGUOK, CTSB, NGDN, PIGP, PARP4, YPEL2, LAS1L, NFE2, BLCAP, IFRD1, TAS2R41, MARK3, MGLL, BDH1,
DENND4A, TPRG1, MRPS27, SYK, PLEK, ZC3H12C, TBC1D1, SNAP23, PEX14, SRGAP2, PTCH2, R3HDM2, CENPP, KLF7, GRIK4, SMAD6, ADAMTS14, INO80C, GPX7, TAC4, AHDC1, TAF4B, ST6GAL1, KRABD3, FADS2,
ZNF175, EIF4EBP1, S1PR1, LGR6, BET1, POU3F4, GRK4, PTMA, TRHR, PIK3AP1, TNIK, IFT172, FRG1, HOOK2, CCNG1, YPEL4, THBS1, COL6A1, RAB11FIP3, GRIK1, KRT17, ATXN3L, OBSL1, PRKAR2B, PTGDR,
TAPT1, JUN, RAB31, AIFM2, MTMR3, CCKBR, SNED1, ASAP1, KCNN3, CCR4, DNAJB9, SENP7, OR10J1, HSD11B1, EIF4E, ANKMY2, TPRKB, CD6, ZSWIM5, ADD3, BTBD7, RNF220, OPA1, APBB1IP, CASS4,
FRMPD2, CHD6, SBNO2, PTP4A3, CD226, CSF2RB, PCMTD1, EFR3B, BAK1, MYO9B, MAP3K6, VKORC1L1, FBXL18, RHAG, FNBP1L, CD9, MBNL1, SGMS2, PLAC8, HS6ST1, PTTG1, HELZ, IL2RA, CHCHD2, COTL1,
ATP2A3, NDFIP1, MDN1, THAP5, FOXN3, DTNBP1, PADI4, PRKRIP1, REG1B, EEFSEC, SLC2A4, DNAJB12, KLF10, CDKN1B, CPEB4, VASH1, ANK1, FAM167A, KCNG4, MAML1, PVALB, LSM7, IRS2, GATA1, LMTK2,
ALDH1L1, PANK2, AKIRIN2, CSRNP3, IGSF9B, ZMAT5, TRERF1, DHH, TMEM200A, HIP1, FYCO1, SLC13A5, FER1L6, FGD6, ABHD11, RNFT2, EIF2AK1, PPP2R5C, ACCS, MAGEB16, AK7, STK10, DCTN2, WNK2, KLHDC1,
MMP24, CYP26B1, MYO19, CDC42EP3, CAMK1D, NINJ1, THTPA, CX3CR1, PPM1L, GALNT2, TNP1, OR1F1, BIN1, PWP2, CUBN, OXER1, DLG2, SUCLG2, TGFBRAP1, RILP, ADCY3, CAPZA2, TXNDC8, GLUL, DUSP6,
GOLGA4, PREX1, STARD8, TK2, FGF18, BRF1, GRAP2, ACSL1, SLC9A9, DISC1, SPR, TBC1D14, LRRFIP2, FURIN, NCF4, FAM111B, NLK, NEUROD1, LRRK1, TMPRSS13, CTTNBP2, FAM120B, OPLAH, SEMA6B, MED14,
TBC1D22A, DOCK4, DAG1, CYTL1, ATP8A2, BIN3, CHST11, XPNPEP1, ST3GAL2, ZNF451, MAN2B2, MAN1C1, SLC2A1, THSD7A, SMS, CPEB1, STARD4, JARID2, STON2, PMAIP1, TPRA1, GDPD5, MRPS18A, FKBP1A, TRIM38,
OPHN1, FRMD4A, MPP7, MUC4, ETV4, AGBL5, KIF6, USP24, VPS54, LRPAP1, RFT1, DUSP28, TLE4, CELSR1, SLC4A4, DCC, ADAMTS17, ABCA13, FAM53A, SOX11, OTUD7A, BTK, CD14, SEMA4C, MTHFR,
UBA7, PAEP, SYNPO2L, ZNF444, ANO7, HEPH, PRKG1, LCN12, PLIN2, GPC5, FMR1NB, PDLIM1, SFMBT1, VPS37B, CLDN11, IL1RN, KIF1A, CTNNBL1, NCKAP1, KALRN, ATP8B1, JPH3, MGAT3, AFAP1, ROPN1L,
STIM1, CCNJL, PDZD8, LOXHD1, TMPO, PTCRA, TP53TG3, SMARCC2, SOX13, OCA2, LTBP3, WFIKKN2, ATP13A2, FBXL20, ARHGAP24, DGKD, INPP4A, FSCN1, NFATC2, CA13, THOC2, CTTN, ARHGAP6, FXN, RNF130,
MPPE1, TMEM185B, PTGDS, GTF2IRD1, TESC, ZDHHC19, FLOT2, ACRBP, FRMD4B, BIRC2, PISD, STIM2, ARID3A, PIPOX, KCNA6, ICAM2, GABRA3, AGPAT4, ANO10, GAPVD1, MEF2C, CUX2, PABPC1, IGF1R, HCFC1R1,
CD40, STK24, CCDC88B, MYB, NRP2, CMTM5, TBX5, PENK, SERP2, TNFSF10, B3GNT2, BPTF, CASP8AP2, FOXL2, SLC35D3, NFASC, GPR50, HEXIM1, ZNF273, ACSL6, USP43, DPEP2, TTLL1, ADARB2, CD93,
YTHDC1, CA12, CDKL1, CYTH2, RBBP8, VPS13D, ABL1, PCBP4, PRDX4, CPA4, PPP2R2C, ABCC8, FAM193A, TFDP2, RHOXF1, UNC80, ABCC4, DPEP3, EPB42, TEX10, TMEM9, SLC25A15, ABCC1, CYSLTR2, CCR8,
KLHL33, RAI1, ANKRD27, DNAJC15, CATSPER3, PLEKHO2, RAPGEFL1, SIGLEC12, TEAD3, GPR142, ZNF667, HMGXB3, EPHB6, CRISP2, CLDN10, ST3GAL1, KCNIP1, TXN2, LANCL2, ARC, ALPK3, GLI4, PDE3A, RAP1A, MAP3K14,
FBXO21, LCTL, PRR5-ARHGAP8, CHADL, CAMK2A, AGPAT5, SPOPL, POLD3, RBM17, MAVS, ADAMTS15, ITM2A, SCOC, JUND, SORBS1, ARHGAP25, OR11G2, ARHGAP21, PRKAG2, SEMA4B, PYGL, TOP1MT, BTN2A1, NAV2, NTRK3,
USPL1, LMTK1, TMIE, RPL29, LRRC8D, FOXN2, ST8SIA1, ABCG1, ZNF696, RASGEF1B, APEH, SIGLEC11, RARB, RUFY4, ADCY5, NUP214, HPCAL1, CCNA1, ABHD2, APBB2, SNCA, CBFA2T3, IER5, FGF6, HCN1,
MYO1A, SSH1, BMS1, GALNT13, CTSZ, UPP2, CR1, SEMA4D, RPH3AL, GPR132, RENBP, ZNF117, WFS1, GABRB3, HSPA2, ABCA9, SIRPG, CDC42EP1, LDLRAD3, VWDE, GPRC5C, SCARA3, MECR, RNF222, EFNB2,
ADAM19, TRIM41, ACY3, TM4SF1, RNF43, CLIP2, GPX4, PRSS1, HERC1, NEU3, ZNF678, RCBTB2, UBASH3B, KDELR2, FAM135B, CLDN3, COX5A, STK32B, PIWIL3, PEPD, CD84, SHC2, SLIT3, ZNF763, TNNT3,
ELN, PAPPA, RGS18, PAG1, KIF9, TNFRSF19, MITF, EPSTI1, ZYX, MRPS15, TEX2, PYCR2, AGAP3, PADI3, SLC2A3, SIL1, GHRHR, PPP3CA, OPRD1, EXTL3, STAM, COL6A3, GPR12, ISCA1, PIP5K1B,
ZNF92, CD2, MAD2L1BP, NMUR2, SFXN3, SPTBN1, ANKRD55, SPTAN1, CLSTN2, GRAMD4, RBBP6, CCDC25, GTF3C5, YWHAE, TIMD4, TEC, CDC5L, DGKQ, PTPN23, GPR20, SYT2, INPP5B, PLEKHM3, ZFPM2, LYST,
PARVB, CGRRF1, OCIAD1, CXXC1, SH3GL1, SHE, TRIM58, TACC3, POT1, FNTB, SLC45A3, CAPN14, QSOX2, PDIA5, YTHDF3, ILDR1, G6PD, RUMY2, BAALC, SEC14L1, FAM110A, CLDN19, CTDSPL, ACOT9, RPS3A,
PASK, FLNA, GYPC, EXOSC3, ZNF778, ACOXL, PHYHIP, SH3TC1, AIG1, TIMP2, CD58, ST3GAL4, ETV6, ADAT3, IL1R1, ZSWIM6, MBNL2, IQCE, GMFB, ATP2B2, SPTB, CITED4, LPXN, ATXN7L1, BAIAP3,
GLT6D1, CLYBL, HTT, NCEH1, ZFYVE28, RHBDD2, RAB11A, RALB, LNX1, PCSK6, BICD1, CHM, LILRB3, MTHFD2, DNAH11, ZNF366, STARD3NL, TRIM2, GNG12, DAP, CREB3L1, VCF2, LYN, CLEC16A, HDAC4,
GMPR, JUNB, FRMD8, NME6, WIPI1, CMTM7, PTPRO, DLGAP2, ERMN, COLEC12, IL17RA, STXBP2, ACSM4, TPO, ZNF396, NCOA7, DLK1, SIKE1, PDE2A, HBS1L, PJA1, OR2AT4, IKZF1, SORCS2, DNAH6,
MSI2, OSGEP, P2RY1, DNASE1L3, TCP10L, ODF2, CHURC1, KIF3C, CYLD, COL14A1, CYB561, POLR2E, DNAJC27, OR2C3, GAL, PLCL1, USP32, SCRIB, LFNG, EXOSC4, MYO7A, FSD2, SCAMP4, ACTN4, AJAP1,
AKAP4, NDEL1, CMTM4, TBC1D23, TH, CPA5, SMAP1, ERLIN2, FPR3, DUSP22, GNA15, LSM4, XIAP, MAT2A, ETS2, ASAP2, ZGLP1, ZCCHC14, NEK8, NDST1, NBR1, KCNQ4, LLGL1, RNF122, PRKAB1,
TRAPPC10, PDE5A, RDM1, THY1, LIF, ETS1, FECH, NRXN2, ARHGAP15, GALNT9, STK32C, FOXO1, HDC, TOM1L2, MAD2L1, UNC13C, DACT2, DHRS11, PPM1H, JAG2, NUDT7, RAP2A, EGFL6, ZNF521, TSPAN10,
CD99, ELAVL1, CNKSR3, SIN3B, TJP2, PTGS1, AXIN1, TMEM233, COL24A1, RASGRP3, WFDC1, EPS8L3, STRN4, TSPAN9, SAMD12, SH3BGRL2, CD300C, GP5, DCTD, AK1, SPRY1, CCDC12, FXYD5, CSF1R, DAPK1,
ADCYAP1R1, TECPR2, MRO, RIOK3, MYO3B, LRBA, SOX7, RNASE1, SH3BGRL, NAPB, GJA5, GBX2, TSPAN18, RS1, UROC1, YIPF6, ANKLE1, BTN1A1, GRPEL1, IFT56, NEIL2, PHACTR3, FAM193B, MEIS1, GLB1,
PMVK, SERPINH1, CNGA4

Study: PMID:21571218
